Organism: Xenopus tropicalis
Source: Gene Ontology annotations
Aspect: biological process
Evidence codes: ISS sequence or structural similarity

Genes annotated directly (1):
- slc38a2 (solute carrier family 38 member 2): acts upstream of or within, ISS

GO term: L-glutamine import across plasma membrane
The directed movement of L-glutamine from outside of a cell, across the plasma membrane and into the cytosol.
Identifier: GO:1903803
Synonyms: L-glutamine import into cell; L-glutamine uptake
Parent terms: is a L-glutamine transport; is a amino acid import across plasma membrane; is a L-alpha-amino acid transmembrane transport
